# Fetal diethylstilbestrol syndrome

Organism: Homo sapiens
Source: Enrichr library Rare Diseases AutoRIF ARCHS4 Predictions
Set type: genes associated with a disease
Resource: https://amp.pharm.mssm.edu/geneshot/

Genes (200):
CYP11A1, TMEM263, SEC22B, CACUL1, PAM, FXYD2, SLC16A12, PCBD1, SLC16A9, EDN3, PRDX3, ENTPD3, INS, FAM114A1, BCAT2, HADH, SCG5, TWIST2, CHGB, ENPP5, NME2, RAB3B, DEUP1, CYP2U1, NEUROD1,
SRPRB, MXRA7, CYP51A1, SMAD9, SHISAL2B, WFS1, PTPRN, NPTX2, MKX, SYT7, TUSC3, HOXC11, DSTN, CPE, SLC2A13, SAMD11, TVP23B, CASR, KCNK3, ZNF503, PLCB4, PAPSS2, CBX6, NR0B1, REEP3,
ABCC8, ERICH5, HOXD13, KCNK16, CD59, ELAPOR1, CHP1, GCK, SUSD4, FAM174B, SSR4, CFC1B, NTPCR, FOXC1, YWHAE, SLC39A9, IAPP, ACAT1, UQCC2, GATA6, FAM76A, TBC1D24, ACLY, NR5A1, DHCR24,
SLC30A8, LSM12, DNAJC3, MEIS2, WSCD2, LIN7C, GAD2, TRIM7, SCGB2A1, ADCYAP1, TCEAL9, NAXE, HEPACAM2, PABPC4L, WSB2, SLC7A8, PSMB5, BTBD3, CYP17A1, STRN3, SULT2A1, DYNLT3, ANO5, CSNK1A1, MIF,
MAFA, TMEM59, HOXC10, SELENOM, SYT13, INS-IGF2, SYT14, KCNMA1, PALS2, PRND, PCSK1, PRELID3B, BEX3, SIPA1L2, ZDHHC2, USP22, CYP11B1, CIROZ, HSD3B2, CCDC110, NKX2-2, MNX1, DDR2, BMP5, SMARCA1,
TOR1AIP2, TMED6, GCNT4, PLAGL1, PPM1H, GNAS, PLCXD3, HOXA13, TMEM33, SCARB1, TBX3, PPP1CB, TOM1L1, TXLNA, ERO1B, NKX6-1, GLRA1, HAX1, SGCB, PRDX4, SSR1, FKBP9, FAM222A, L3MBTL4, SKIC3,
G6PC2, SCGN, TSPYL1, CYP21A2, CTTN, COL12A1, P2RX2, SLC25A34, SAR1B, GLIS3, FBXO17, RRAGD, FMN2, UCN3, EFNB3, FNIP1, FDX1, ZNF703, SIM1, GLP1R, SCG3, KLHL42, ITPRIPL2, COA3, PAFAH1B2,
EDARADD, SEC31A, QPCT, RIN2, PFKFB2, CDC42BPA, CACNA2D1, SYNGR4, PGRMC2, ADAMTS1, C11orf52, TEAD1, TMED4, SCOC, PDX1, CMTM8, ANKRD40, TWSG1, SEC11C, GLT8D2, SSTR1, PTEN, PEMT, PTS, PARVA
